Organism: Homo sapiens
Source: Harmonizome dataset GO Biological Process Annotations 2023
Set type: biological process
Association: gene-biological process associations from curated gene annotations
Measurement: association by literature curation

Genes (17):
- SULT1C3 (sulfotransferase family 1C member 3)
- HS3ST6 (heparan sulfate-glucosamine 3-sulfotransferase 6)
- SULT1A4 (sulfotransferase family 1A member 4)
- SULT1A3 (sulfotransferase family 1A member 3)
- SULT2B1 (sulfotransferase family 2B member 1)
- SULT1E1 (sulfotransferase family 1E member 1)
- SULT1B1 (sulfotransferase family 1B member 1)
- SULT1A2 (sulfotransferase family 1A member 2)
- SULT1C2 (sulfotransferase family 1C member 2)
- CHST5 (carbohydrate sulfotransferase 5)
- SULT6B1 (sulfotransferase family 6B member 1)
- SULT1A1 (sulfotransferase family 1A member 1)
- UST (uronyl 2-sulfotransferase)
- SULT4A1 (sulfotransferase family 4A member 1)
- SULT1C4 (sulfotransferase family 1C member 4)
- CHST4 (carbohydrate sulfotransferase 4)
- SULT2A1 (sulfotransferase family 2A member 1)

Gene list: sulfation
The addition of a sulfate group to a molecule. (Gene Ontology, GO_0051923)
Link: http://amigo.geneontology.org/amigo/term/GO_0051923
